GO term: GMP binding
Species: Aspergillus nidulans FGSC A4
Database: Gene Ontology annotations
Description: Binding to GMP, guanosine monophosphate.
Identifier: GO:0019002
Parent terms: is a guanyl ribonucleotide binding; is a anion binding
Aspect: molecular function
Evidence codes: IEA electronic annotation

Genes annotated directly (1):
- adB (adenylosuccinate synthase): enables, IEA
